# side

Organism: Homo sapiens
Source: Harmonizome dataset GeneRIF Biological Term Annotations
Set type: biological term
Association: gene-biological term associations from literature-supported statements describing functions of genes
Measurement: association by literature curation

Genes (280):
ABCA1, ABCB1, ABCB5, ABCG2, ACACB, ACE2, ACSL4, ADRB1, AKAP13, AKT1, ALOX12, AMD1, ANP32B, ANXA2, APC, APOA1, APP, AQP2, AR, ARF1, ARG1, ARMCX2, ATP2A2, ATP7A, ATRIP,
AVPR1A, B2M, BCAT2, BEST4, BGN, BIN1, BMI1, BMPR1A, BRAF, BRAT1, BRCA1, C1QA, C1QB, C1QC, C1S, CA2, CADM3, CASP3, CAST, CD44, CD81, CDA, CDH1, CDK2, CES1,
CFTR, CGA, CGAS, CKAP4, CLCN1, CLCN5, CLIC1, CLIC2, CNR2, COL10A1, COL1A1, COMT, CPSF6, CRYAB, CSF3, CSK, CSNK2A1, CTSG, CXCL8, CXCR1, CXCR2, CYBB, CYP11A1, CYP19A1, CYP1A2,
CYP24A1, CYP27A1, CYP2B6, CYP2C19, CYP2D6, CYP2E1, CYP3A4, DEFA1, DGAT1, DHFR, DMBT1, DNASE1, DNMT3B, DPYD, DRD2, EGFR, EIF4E, EIF4EBP1, EIF4EBP2, EIF5A, ERBB2, ESR1, F11, F2, F2RL1,
F3, F7, FAS, FASLG, FASN, FECH, FGF2, FXYD5, FYN, GBX2, GLI1, GPC1, GSTM1, GSTT1, HLA-A, HMGCR, HMOX2, HNRNPA1, HPRT1, HSD11B1, IFNG, IKZF1, IL13, IL17A, IL1B,
IL1RN, IL2, IL22, IL22RA1, IL23R, IL33, IL6, INSIG2, INSR, ISG15, KCNH1, KCNH2, KCNJ11, KCNK1, KCNQ1, KCNQ3, KDM1A, KDSR, KRT8, KRTAP8-1, LALBA, LGALS3, LHCGR, LMNA, MDK,
ME3, MEFV, MEP1B, MEST, MIR16-1, MIR16-2, MIR21, MIR31, MIR5000, MIR5009, MIR552, MIR888, MLH1, MLST8, MMP13, MTHFR, MTOR, MUC1, MUSK, MVK, MYBPC3, NAA50, NAT1, NAT2, NFE2L2,
NODAL, NPC1, NTF3, NUDT21, NUP85, NUP88, OPRM1, OS9, OTUB1, P2RY12, PABPC1, PADI2, PCOLCE, PDIA3, PIK3CA, PIN1, PLAU, PLAUR, POLL, POU5F1, PPP2CA, PREP, PRKCD, PRMT1, PRNP,
PSEN1, PSMG1, PTEN, PTGDR2, PTGS2, PTPN7, PYCARD, RAN, RB1, RHCE, RHEB, RHOJ, RNASE1, RNASEH1, RNPEP, RPTOR, RUNX2, RYR1, RYR2, S100A10, S100B, SCN5A, SCN9A, SDC2, SDC4,
SETD7, SFTPD, SLC11A2, SLC1A1, SLC22A1, SLC22A2, SLC25A15, SLC25A2, SLC2A1, SLC31A1, SLC47A1, SLC5A1, SLC8A1, SLCO1B1, SNCA, SOAT1, SOD2, SOX2, SP1, SP3, SPON1, SPP1, SRSF2, STAR, STT3B,
TACR1, TDG, TFAP2B, TGFB1, TLR2, TLR4, TLR5, TLR7, TMOD1, TNC, TNF, TNFRSF10A, TNFRSF10B, TNFSF10, TOP2A, TP63, TPMT, TRPV1, TRPV6, TTN, UBE2G2, UCHL1, UGT1A9, VCX3A, VDR,
VEGFA, VTN, WT1, XPA, ZNF593
